# TSC22D1 (TSC22 domain family member 1)

Organism: Homo sapiens
Source: ChEA3 tissue library, cervix
Content: genes co-expressed with the factor in samples of this tissue

Co-expressed genes (300):
AC008746.5, MSL3B, LIPT2, PEX10, RTL6, MGAT4B, RBM15B, SQSTM1, PEX6, PIH1D1, TCIM, CELA3B, FAM43A, SPATA25, KLHDC3, C8orf58, CT83, RASIP1, TUSC1, GUK1, ZNF689, EMD, PYGO2, VEGFB, COX4I1P2,
FIZ1, GRB10, PSMG3, POLD2, IRS2, HSD17B8, NHERF2, RP5-1028K7.3, IER3, RP11-29H23.7, DHPS, NFKBIL1, DOK4, IP6K1, PCP2, RPL29, MEF2D, ZNF668, EIF1P4, OBSCN-AS1, RPL18A, MXD4, PIERCE2, PRDX2, ZNF263,
CCAR2, WBP1, DUSP12, RPL37, PEX39, HMBS, CREB3L4, SNRNP70, ENOX1, LY6K, ZNF672, ATXN1L, IMPDH2, TOR4A, IRAK1, CDH12P2, SENP3, HYAL3, C9orf43, GPC5, BRPF1, MARVELD1, CYCSP10, CDKN2C, RAB41,
SBDSP1, HASPIN, ZMYND19, R3HCC1, UBE2J2, TMEM203, BLOC1S4, RPL14, MACROD1, RNASEH2A, GORASP1, SSR4P1, KCNK1, RP11-434D2.9, BAX, UBE2S, JTB, RP11-835E18.4, TREX1, USP21, BOLA1, THAP11, UQCRC1, DDX28, NDUFV1,
DVL1, CYBA, RPL36A, TSSK5P, EEF2, CDKN1B, CCDC71, SCAMP3, DDA1, KLHL13, RNF167, RHOQP1, POLD1, FKBP8, NT5DC2, BMP6, MADCAM1, NEURL2, PXMP2, RPL4, LANCL1, MIB2, MAP7, JUNB, TIGD6,
ROM1, UBXN6, TATDN2, GYS1, FEN1, LLNLR-271C9.1, ASF1B, RPS5, RP11-242D8.3, TMEM238, TUSC2, SOWAHC, IFRD2, PIGZ, UFSP1, RPL28, GTF2IP14, BABAM1, MAGEA6, ABTB1, SGK1, H2AX, ADGRF5P1, RNF39, FCF1P2,
CPLX4, MRPS30, DXO, DDX41, RNPS1, RPS3, ELK1, TSSK6, USP19, DDX49, RPL13A, WDR88, ATF4, TBC1D3C, MEGF6, PPP6R1, SLC35A4, RELA, TTC12, S100A1, FOXO4, EEIG2, HCFC1R1, EIF3F, PHF1,
EIF3B, TMPOP2, LMO7, CH507-9B2.3, SPATA24, AC005154.8, SSTR1, PDE3A, ACADS, PPP1R14B, PRDX5, AVPI1, MTX1, UNG, PFKP, COA4, TADA3, NONO, PTPRR, MRPS18A, RAVER1, MED24, PRSS36, RPS2P5, EIF2D,
PARP3, ALDOA, MXD3, MISP, SLC1A1, PPP1R12C, MLST8, SPEF1, AXDND1, UBFD1, PTOV1, PKN1, IMPA2, KBTBD4, WIPI2, RHOB, RACK1, ABCD1, CDC34, TMEM11, DDX39A, RP11-548K12.6, EEF1G, PPP1R3C, SEPTIN9,
SLC25A24P2, NQO1, ZXDB, TCF3, TK1, FHL3, SCAND1, ZNHIT2, EIF2AK1, RP11-864I4.1, SAMD1, GSG1L2, LRRC73, RP11-242D8.2, TRAF7, TCEA2, TMTC1, ZNF358, MESP1, JAGN1, ANAPC2, MACIR, KLF11, EXTL2, TOB2P1,
RPL23, DPY19L2P4, RP11-348A7.1, YBEY, RP11-727F15.14, ZNF524, USP39, CUTA, NAXE, PLD3, ERAL1, LRRC61, B3GALT6, TKT, SYDE1, APEH, RNF187, BEGAIN, TM4SF1, AC011290.5, NUDT8, CDKN1A, IMP3, MCM7, GPR137,
C10orf90, RP11-561C5.4, VN1R81P, GTF2IP5, WDR18, RPL30, GJC2, RP1-39G22.4, CHCHD2P3, SMG8, AC005786.3, HIBADH, LSM4, ZKSCAN8P1, ATAD3A, LIMCH1, MRM3, DNASE1L1, PACSIN3, MTFP1, FBXW5, DAP, PYCR1, RP11-490K7.4, ZSWIM5
